Set: ARL13B
Species: Homo sapiens
Database: Enrichr library BioPlex 2017
Set type: proteins that physically interact with the named protein or belong to its complex
Resource: http://bioplex.hms.harvard.edu/

Genes (12):
ANKRD50, FASTKD1, IFT22, IFT46, IFT52, IFT70A, IFT74, IFT81, MAPK14, MINDY2, PDXDC1, STK25
